Organism: Mus musculus
Source: miEAA, NPInter mature

microRNAs (14):
- mmu-miR-103-3p
- mmu-miR-107-3p
- mmu-miR-214-3p
- mmu-miR-30a-3p
- mmu-miR-30b-3p
- mmu-miR-30c-2-3p
- mmu-miR-30d-5p
- mmu-miR-30e-3p
- mmu-miR-338-3p
- mmu-miR-384-3p
- mmu-miR-467a-3p
- mmu-miR-471-5p
- mmu-miR-677-5p
- mmu-miR-761

microRNA set: Arglu1
